Organism: Homo sapiens
Source: Enrichr library PFOCR Pathways 2023
Set type: genes read from a pathway figure of a published paper
Resource: https://pfocr.wikipathways.org/

Genes (134):
AKT1, AKT2, ARF1, ARF6, CBL, CBLB, CBLC, CRK, EGR1, EHD1, EHD2, EIF4E, EIF4EBP1, ELK1, FAS, FLOT1, FLOT2, FOS, GAB1, GRB10, GRB14, GRB2, GSK3A, GSK3B, GYG1,
GYS1, GYS2, IKBKB, INPP4A, INPPL1, INSR, IRS2, IRS4, JUN, KIF3A, LIPE, MAP2K1, MAP2K2, MAP2K3, MAP2K4, MAP2K5, MAP2K6, MAP2K7, MAP3K1, MAP3K10, MAP3K11, MAP3K12, MAP3K13, MAP3K14, MAP3K2,
MAP3K3, MAP3K4, MAP3K6, MAP3K7, MAP3K8, MAP3K9, MAP4K1, MAP4K2, MAP4K3, MAP4K4, MAP4K5, MAPK1, MAPK10, MAPK11, MAPK12, MAPK13, MAPK14, MAPK3, MAPK4, MAPK6, MAPK7, MAPK8, MAPK9, MINK1, MYO1C,
PDPK1, PFKL, PFKM, PIK3C2A, PIK3C2G, PIK3C3, PIK3CA, PIK3CB, PIK3CD, PIK3CG, PIK3R1, PIK3R2, PIK3R3, PIK3R4, PRKAA1, PRKAA2, PRKCA, PRKCD, PRKCH, PRKCI, PRKCQ, PRKCZ, PTEN, PTPN1, PTPN11,
PTPRF, RAB4A, RAF1, RAPGEF1, RHEB, RHOJ, RHOQ, RPS6KA2, RPS6KA3, RPS6KA4, RPS6KA6, RPS6KB1, RPS6KB2, RRAD, SGK2, SHC2, SHC3, SNAP23, SNAP25, SOCS1, SOCS3, SORBS1, SOS1, SOS2, SRF,
STXBP1, STXBP2, STXBP3, STXBP4, TRIB3, TSC1, TSC2, VAMP2, XBP1

Set: PMC6219086 F6
Study: PMC6219086
